# Insulin receptor recycling

Organism: Homo sapiens
Source: miEAA, miRPathDB Reactome mature

microRNAs (7):
hsa-miR-130a-3p hsa-miR-130b-3p hsa-miR-301a-3p hsa-miR-301b-3p hsa-miR-3666 hsa-miR-4295 hsa-miR-454-3p
